# CMTR1

Organism: Homo sapiens
Source: miEAA, NPInter mature

microRNAs (2):
hsa-miR-1226-3p, hsa-miR-193b-3p
